epididymis
Homo sapiens, miEAA, TissueAtlas mature

microRNAs (875):
hsa-let-7a-3p, hsa-let-7a-5p, hsa-let-7b-3p, hsa-let-7b-5p, hsa-let-7c-5p, hsa-let-7d-3p, hsa-let-7d-5p, hsa-let-7e-5p, hsa-let-7f-1-3p, hsa-let-7f-5p, hsa-let-7g-5p, hsa-let-7i-5p, hsa-miR-1-3p, hsa-miR-100-5p, hsa-miR-101-3p, hsa-miR-101-5p, hsa-miR-103a-3p, hsa-miR-106b-5p, hsa-miR-107, hsa-miR-10a-3p, hsa-miR-10a-5p, hsa-miR-10b-3p, hsa-miR-10b-5p, hsa-miR-1180-3p, hsa-miR-1181,
hsa-miR-1182, hsa-miR-1183, hsa-miR-1185-1-3p, hsa-miR-1185-2-3p, hsa-miR-1185-5p, hsa-miR-1202, hsa-miR-1207-5p, hsa-miR-1208, hsa-miR-1224-5p, hsa-miR-1225-5p, hsa-miR-1226-5p, hsa-miR-1227-3p, hsa-miR-1227-5p, hsa-miR-1228-3p, hsa-miR-1228-5p, hsa-miR-1229-3p, hsa-miR-1229-5p, hsa-miR-1233-5p, hsa-miR-1234-3p, hsa-miR-1236-3p, hsa-miR-1236-5p, hsa-miR-1237-3p, hsa-miR-1237-5p, hsa-miR-1238-3p, hsa-miR-1238-5p,
hsa-miR-1246, hsa-miR-1247-3p, hsa-miR-1247-5p, hsa-miR-1249-3p, hsa-miR-1250-5p, hsa-miR-125a-3p, hsa-miR-125a-5p, hsa-miR-125b-2-3p, hsa-miR-125b-5p, hsa-miR-126-3p, hsa-miR-126-5p, hsa-miR-1260a, hsa-miR-1260b, hsa-miR-1267, hsa-miR-1268a, hsa-miR-1268b, hsa-miR-127-3p, hsa-miR-1273c, hsa-miR-1275, hsa-miR-1276, hsa-miR-128-3p, hsa-miR-1281, hsa-miR-1285-3p, hsa-miR-1285-5p, hsa-miR-1288-3p,
hsa-miR-129-1-3p, hsa-miR-129-2-3p, hsa-miR-129-5p, hsa-miR-1290, hsa-miR-1295b-3p, hsa-miR-1299, hsa-miR-1303, hsa-miR-1304-3p, hsa-miR-1305, hsa-miR-1306-3p, hsa-miR-1307-5p, hsa-miR-130a-3p, hsa-miR-130b-3p, hsa-miR-132-3p, hsa-miR-132-5p, hsa-miR-1321, hsa-miR-1323, hsa-miR-133a-3p, hsa-miR-133b, hsa-miR-134-5p, hsa-miR-135a-3p, hsa-miR-135a-5p, hsa-miR-135b-3p, hsa-miR-135b-5p, hsa-miR-136-3p,
hsa-miR-136-5p, hsa-miR-138-1-3p, hsa-miR-139-3p, hsa-miR-139-5p, hsa-miR-140-3p, hsa-miR-140-5p, hsa-miR-141-3p, hsa-miR-142-3p, hsa-miR-142-5p, hsa-miR-143-3p, hsa-miR-143-5p, hsa-miR-144-3p, hsa-miR-144-5p, hsa-miR-145-3p, hsa-miR-145-5p, hsa-miR-1469, hsa-miR-146a-5p, hsa-miR-146b-5p, hsa-miR-1470, hsa-miR-1471, hsa-miR-148a-3p, hsa-miR-148b-3p, hsa-miR-149-3p, hsa-miR-149-5p, hsa-miR-150-3p,
hsa-miR-150-5p, hsa-miR-151a-3p, hsa-miR-151a-5p, hsa-miR-151b, hsa-miR-152-3p, hsa-miR-1539, hsa-miR-154-5p, hsa-miR-155-5p, hsa-miR-1587, hsa-miR-15a-5p, hsa-miR-15b-5p, hsa-miR-16-2-3p, hsa-miR-16-5p, hsa-miR-17-3p, hsa-miR-17-5p, hsa-miR-181a-2-3p, hsa-miR-181a-3p, hsa-miR-181a-5p, hsa-miR-181b-5p, hsa-miR-181c-5p, hsa-miR-181d-5p, hsa-miR-182-5p, hsa-miR-1825, hsa-miR-183-5p, hsa-miR-184,
hsa-miR-185-5p, hsa-miR-186-3p, hsa-miR-186-5p, hsa-miR-187-5p, hsa-miR-188-5p, hsa-miR-18b-3p, hsa-miR-18b-5p, hsa-miR-1909-5p, hsa-miR-190a-5p, hsa-miR-191-3p, hsa-miR-1911-5p, hsa-miR-1913, hsa-miR-1914-3p, hsa-miR-1915-3p, hsa-miR-1915-5p, hsa-miR-192-5p, hsa-miR-193a-3p, hsa-miR-193a-5p, hsa-miR-193b-3p, hsa-miR-193b-5p, hsa-miR-194-5p, hsa-miR-195-3p, hsa-miR-195-5p, hsa-miR-196a-5p, hsa-miR-196b-5p,
hsa-miR-197-3p, hsa-miR-197-5p, hsa-miR-1972, hsa-miR-1973, hsa-miR-198, hsa-miR-199a-3p, hsa-miR-199a-5p, hsa-miR-199b-5p, hsa-miR-19a-3p, hsa-miR-19b-3p, hsa-miR-200a-3p, hsa-miR-200a-5p, hsa-miR-200b-3p, hsa-miR-200b-5p, hsa-miR-200c-3p, hsa-miR-202-3p, hsa-miR-203a-3p, hsa-miR-204-3p, hsa-miR-204-5p, hsa-miR-205-3p, hsa-miR-205-5p, hsa-miR-206, hsa-miR-20a-3p, hsa-miR-20a-5p, hsa-miR-20b-5p,
hsa-miR-21-5p, hsa-miR-210-3p, hsa-miR-211-3p, hsa-miR-211-5p, hsa-miR-2114-3p, hsa-miR-2116-3p, hsa-miR-2117, hsa-miR-212-3p, hsa-miR-214-3p, hsa-miR-214-5p, hsa-miR-215-5p, hsa-miR-218-5p, hsa-miR-219a-5p, hsa-miR-22-3p, hsa-miR-22-5p, hsa-miR-221-3p, hsa-miR-221-5p, hsa-miR-222-3p, hsa-miR-223-3p, hsa-miR-224-5p, hsa-miR-2276-3p, hsa-miR-2277-3p, hsa-miR-2278, hsa-miR-2392, hsa-miR-23a-3p,
hsa-miR-23b-3p, hsa-miR-23c, hsa-miR-24-1-5p, hsa-miR-24-3p, hsa-miR-2467-3p, hsa-miR-25-3p, hsa-miR-26a-5p, hsa-miR-26b-5p, hsa-miR-27a-3p, hsa-miR-27b-3p, hsa-miR-28-5p, hsa-miR-2861, hsa-miR-296-5p, hsa-miR-299-3p, hsa-miR-299-5p, hsa-miR-29a-3p, hsa-miR-29a-5p, hsa-miR-29b-1-5p, hsa-miR-29b-3p, hsa-miR-29c-3p, hsa-miR-29c-5p, hsa-miR-301a-3p, hsa-miR-30a-3p, hsa-miR-30a-5p, hsa-miR-30b-3p,
hsa-miR-30b-5p, hsa-miR-30c-2-3p, hsa-miR-30c-5p, hsa-miR-30d-5p, hsa-miR-30e-3p, hsa-miR-30e-5p, hsa-miR-31-3p, hsa-miR-31-5p, hsa-miR-3120-3p, hsa-miR-3121-3p, hsa-miR-3125, hsa-miR-3127-5p, hsa-miR-3130-3p, hsa-miR-3131, hsa-miR-3132, hsa-miR-3135a, hsa-miR-3135b, hsa-miR-3137, hsa-miR-3138, hsa-miR-3141, hsa-miR-3147, hsa-miR-3148, hsa-miR-3149, hsa-miR-3150b-3p, hsa-miR-3150b-5p,
hsa-miR-3154, hsa-miR-3155b, hsa-miR-3156-5p, hsa-miR-3158-3p, hsa-miR-3158-5p, hsa-miR-3161, hsa-miR-3162-3p, hsa-miR-3162-5p, hsa-miR-3163, hsa-miR-3173-3p, hsa-miR-3174, hsa-miR-3176, hsa-miR-3177-3p, hsa-miR-3177-5p, hsa-miR-3180-3p, hsa-miR-3180-5p, hsa-miR-3181, hsa-miR-3182, hsa-miR-3184-3p, hsa-miR-3185, hsa-miR-3187-3p, hsa-miR-3187-5p, hsa-miR-3188, hsa-miR-3189-5p, hsa-miR-3190-3p,
hsa-miR-3190-5p, hsa-miR-3194-5p, hsa-miR-3195, hsa-miR-3196, hsa-miR-3198, hsa-miR-32-3p, hsa-miR-32-5p, hsa-miR-3202, hsa-miR-320a-3p, hsa-miR-320b, hsa-miR-320c, hsa-miR-320d, hsa-miR-320e, hsa-miR-324-3p, hsa-miR-324-5p, hsa-miR-326, hsa-miR-328-3p, hsa-miR-329-3p, hsa-miR-330-3p, hsa-miR-331-3p, hsa-miR-335-3p, hsa-miR-335-5p, hsa-miR-337-3p, hsa-miR-337-5p, hsa-miR-338-3p,
hsa-miR-339-3p, hsa-miR-33a-5p, hsa-miR-33b-3p, hsa-miR-340-3p, hsa-miR-340-5p, hsa-miR-342-3p, hsa-miR-342-5p, hsa-miR-345-3p, hsa-miR-345-5p, hsa-miR-34a-3p, hsa-miR-34a-5p, hsa-miR-34b-5p, hsa-miR-34c-5p, hsa-miR-3605-5p, hsa-miR-3609, hsa-miR-361-3p, hsa-miR-361-5p, hsa-miR-3610, hsa-miR-3614-5p, hsa-miR-3617-5p, hsa-miR-362-3p, hsa-miR-362-5p, hsa-miR-3620-3p, hsa-miR-3620-5p, hsa-miR-3621,
hsa-miR-3622a-5p, hsa-miR-3622b-5p, hsa-miR-363-3p, hsa-miR-3646, hsa-miR-3648, hsa-miR-3651, hsa-miR-3652, hsa-miR-3654, hsa-miR-3659, hsa-miR-365a-3p, hsa-miR-365a-5p, hsa-miR-365b-5p, hsa-miR-3660, hsa-miR-3663-3p, hsa-miR-3665, hsa-miR-3667-5p, hsa-miR-3675-3p, hsa-miR-3677-3p, hsa-miR-3678-3p, hsa-miR-3679-3p, hsa-miR-3679-5p, hsa-miR-3680-3p, hsa-miR-3682-3p, hsa-miR-3689a-5p, hsa-miR-3689f,
hsa-miR-369-3p, hsa-miR-369-5p, hsa-miR-3692-5p, hsa-miR-370-3p, hsa-miR-3713, hsa-miR-3714, hsa-miR-371a-5p, hsa-miR-371b-5p, hsa-miR-373-5p, hsa-miR-374a-5p, hsa-miR-374b-5p, hsa-miR-374c-5p, hsa-miR-375-3p, hsa-miR-376a-3p, hsa-miR-376a-5p, hsa-miR-376b-3p, hsa-miR-376b-5p, hsa-miR-376c-3p, hsa-miR-377-3p, hsa-miR-378a-3p, hsa-miR-378b, hsa-miR-378c, hsa-miR-378d, hsa-miR-378e, hsa-miR-378f,
hsa-miR-378g, hsa-miR-378i, hsa-miR-378j, hsa-miR-379-5p, hsa-miR-381-3p, hsa-miR-382-5p, hsa-miR-3907, hsa-miR-3911, hsa-miR-3917, hsa-miR-3922-5p, hsa-miR-3923, hsa-miR-3926, hsa-miR-3934-3p, hsa-miR-3934-5p, hsa-miR-3935, hsa-miR-3937, hsa-miR-3938, hsa-miR-3940-5p, hsa-miR-3944-5p, hsa-miR-3945, hsa-miR-3960, hsa-miR-3972, hsa-miR-409-3p, hsa-miR-410-3p, hsa-miR-411-5p,
hsa-miR-421, hsa-miR-422a, hsa-miR-423-3p, hsa-miR-423-5p, hsa-miR-424-3p, hsa-miR-424-5p, hsa-miR-425-3p, hsa-miR-425-5p, hsa-miR-4251, hsa-miR-4253, hsa-miR-4257, hsa-miR-4259, hsa-miR-4260, hsa-miR-4261, hsa-miR-4265, hsa-miR-4269, hsa-miR-4270, hsa-miR-4271, hsa-miR-4274, hsa-miR-4280, hsa-miR-4281, hsa-miR-4282, hsa-miR-4284, hsa-miR-4286, hsa-miR-429,
hsa-miR-4291, hsa-miR-4294, hsa-miR-4296, hsa-miR-4298, hsa-miR-4299, hsa-miR-4300, hsa-miR-4303, hsa-miR-4304, hsa-miR-4306, hsa-miR-4310, hsa-miR-4312, hsa-miR-4313, hsa-miR-4314, hsa-miR-4315, hsa-miR-4317, hsa-miR-432-5p, hsa-miR-4322, hsa-miR-4323, hsa-miR-4324, hsa-miR-4327, hsa-miR-4328, hsa-miR-4418, hsa-miR-4421, hsa-miR-4428, hsa-miR-4429,
hsa-miR-4430, hsa-miR-4433a-3p, hsa-miR-4433a-5p, hsa-miR-4435, hsa-miR-4436b-3p, hsa-miR-4436b-5p, hsa-miR-4441, hsa-miR-4442, hsa-miR-4443, hsa-miR-4444, hsa-miR-4446-3p, hsa-miR-4447, hsa-miR-4449, hsa-miR-4450, hsa-miR-4451, hsa-miR-4455, hsa-miR-4458, hsa-miR-4462, hsa-miR-4463, hsa-miR-4465, hsa-miR-4466, hsa-miR-4468, hsa-miR-4470, hsa-miR-4472, hsa-miR-4476,
hsa-miR-4478, hsa-miR-4481, hsa-miR-4482-3p, hsa-miR-4484, hsa-miR-4485-3p, hsa-miR-4486, hsa-miR-4487, hsa-miR-4488, hsa-miR-4492, hsa-miR-4494, hsa-miR-4496, hsa-miR-4497, hsa-miR-4499, hsa-miR-4500, hsa-miR-4505, hsa-miR-4506, hsa-miR-4507, hsa-miR-4508, hsa-miR-450a-5p, hsa-miR-450b-5p, hsa-miR-4513, hsa-miR-4514, hsa-miR-4515, hsa-miR-4516, hsa-miR-4519,
hsa-miR-451a, hsa-miR-452-5p, hsa-miR-4522, hsa-miR-4526, hsa-miR-4530, hsa-miR-4531, hsa-miR-4534, hsa-miR-4535, hsa-miR-4538, hsa-miR-4539, hsa-miR-454-3p, hsa-miR-455-3p, hsa-miR-455-5p, hsa-miR-4632-5p, hsa-miR-4634, hsa-miR-4636, hsa-miR-4638-3p, hsa-miR-4638-5p, hsa-miR-4640-3p, hsa-miR-4640-5p, hsa-miR-4642, hsa-miR-4644, hsa-miR-4646-5p, hsa-miR-4647, hsa-miR-4648,
hsa-miR-4649-3p, hsa-miR-4651, hsa-miR-4652-3p, hsa-miR-4653-3p, hsa-miR-4654, hsa-miR-4655-3p, hsa-miR-4655-5p, hsa-miR-4656, hsa-miR-4659a-3p, hsa-miR-4660, hsa-miR-4664-3p, hsa-miR-4665-3p, hsa-miR-4665-5p, hsa-miR-4666b, hsa-miR-4667-3p, hsa-miR-4667-5p, hsa-miR-4668-5p, hsa-miR-4669, hsa-miR-4672, hsa-miR-4673, hsa-miR-4674, hsa-miR-4675, hsa-miR-4676-5p, hsa-miR-4685-5p, hsa-miR-4687-3p,
hsa-miR-4688, hsa-miR-4689, hsa-miR-4690-5p, hsa-miR-4695-5p, hsa-miR-4697-3p, hsa-miR-4697-5p, hsa-miR-4698, hsa-miR-4700-3p, hsa-miR-4701-3p, hsa-miR-4701-5p, hsa-miR-4707-5p, hsa-miR-4709-3p, hsa-miR-4710, hsa-miR-4713-3p, hsa-miR-4714-5p, hsa-miR-4715-5p, hsa-miR-4716-3p, hsa-miR-4716-5p, hsa-miR-4717-3p, hsa-miR-4721, hsa-miR-4723-3p, hsa-miR-4725-3p, hsa-miR-4725-5p, hsa-miR-4726-5p, hsa-miR-4728-3p,
hsa-miR-4728-5p, hsa-miR-4731-3p, hsa-miR-4732-5p, hsa-miR-4733-5p, hsa-miR-4734, hsa-miR-4738-3p, hsa-miR-4739, hsa-miR-4740-5p, hsa-miR-4741, hsa-miR-4743-5p, hsa-miR-4745-5p, hsa-miR-4746-3p, hsa-miR-4746-5p, hsa-miR-4748, hsa-miR-4749-3p, hsa-miR-4749-5p, hsa-miR-4750-5p, hsa-miR-4753-5p, hsa-miR-4755-3p, hsa-miR-4758-3p, hsa-miR-4758-5p, hsa-miR-4763-3p, hsa-miR-4767, hsa-miR-4769-3p, hsa-miR-4769-5p,
hsa-miR-4770, hsa-miR-4773, hsa-miR-4776-5p, hsa-miR-4778-5p, hsa-miR-4784, hsa-miR-4785, hsa-miR-4786-3p, hsa-miR-4787-3p, hsa-miR-4787-5p, hsa-miR-4788, hsa-miR-4791, hsa-miR-4793-3p, hsa-miR-4793-5p, hsa-miR-4800-5p, hsa-miR-483-3p, hsa-miR-483-5p, hsa-miR-484, hsa-miR-486-5p, hsa-miR-487b-3p, hsa-miR-488-3p, hsa-miR-490-5p, hsa-miR-492, hsa-miR-493-3p, hsa-miR-493-5p, hsa-miR-494-3p,
hsa-miR-495-3p, hsa-miR-497-5p, hsa-miR-498-5p, hsa-miR-499a-5p, hsa-miR-5001-5p, hsa-miR-5003-3p, hsa-miR-5003-5p, hsa-miR-5006-5p, hsa-miR-5008-3p, hsa-miR-5008-5p, hsa-miR-500a-3p, hsa-miR-500a-5p, hsa-miR-500b-5p, hsa-miR-501-3p, hsa-miR-501-5p, hsa-miR-5010-3p, hsa-miR-5010-5p, hsa-miR-502-3p, hsa-miR-502-5p, hsa-miR-505-3p, hsa-miR-5088-5p, hsa-miR-5090, hsa-miR-5093, hsa-miR-5100, hsa-miR-512-3p,
hsa-miR-513a-5p, hsa-miR-513b-5p, hsa-miR-513c-5p, hsa-miR-514a-3p, hsa-miR-514b-5p, hsa-miR-516a-5p, hsa-miR-516b-5p, hsa-miR-517-5p, hsa-miR-517a-3p, hsa-miR-517c-3p, hsa-miR-5188, hsa-miR-5189-5p, hsa-miR-518b, hsa-miR-518c-5p, hsa-miR-5190, hsa-miR-5194, hsa-miR-5195-3p, hsa-miR-5195-5p, hsa-miR-5196-5p, hsa-miR-519e-5p, hsa-miR-520b-3p, hsa-miR-520d-3p, hsa-miR-520e-3p, hsa-miR-522-3p, hsa-miR-526b-5p,
hsa-miR-532-3p, hsa-miR-532-5p, hsa-miR-539-5p, hsa-miR-542-3p, hsa-miR-542-5p, hsa-miR-543, hsa-miR-545-3p, hsa-miR-548ae-3p, hsa-miR-548ai, hsa-miR-548am-5p, hsa-miR-548ap-3p, hsa-miR-548aq-5p, hsa-miR-548c-3p, hsa-miR-548d-5p, hsa-miR-548f-3p, hsa-miR-548q, hsa-miR-548x-3p, hsa-miR-548y, hsa-miR-550a-3-5p, hsa-miR-550a-5p, hsa-miR-550b-2-5p, hsa-miR-551b-3p, hsa-miR-551b-5p, hsa-miR-557, hsa-miR-5571-5p,
hsa-miR-5572, hsa-miR-5580-3p, hsa-miR-5581-5p, hsa-miR-5584-5p, hsa-miR-5585-3p, hsa-miR-5585-5p, hsa-miR-5587-5p, hsa-miR-5591-3p, hsa-miR-561-5p, hsa-miR-563, hsa-miR-564, hsa-miR-5684, hsa-miR-5685, hsa-miR-5696, hsa-miR-5703, hsa-miR-5708, hsa-miR-572, hsa-miR-5739, hsa-miR-574-3p, hsa-miR-574-5p, hsa-miR-575, hsa-miR-5787, hsa-miR-582-3p, hsa-miR-582-5p, hsa-miR-583,
hsa-miR-584-5p, hsa-miR-590-5p, hsa-miR-595, hsa-miR-596, hsa-miR-598-3p, hsa-miR-601, hsa-miR-602, hsa-miR-605-5p, hsa-miR-6068, hsa-miR-6069, hsa-miR-6071, hsa-miR-6073, hsa-miR-6074, hsa-miR-6075, hsa-miR-6076, hsa-miR-6081, hsa-miR-6083, hsa-miR-6084, hsa-miR-6085, hsa-miR-6086, hsa-miR-6088, hsa-miR-6089, hsa-miR-6090, hsa-miR-610, hsa-miR-6124,
hsa-miR-6125, hsa-miR-6126, hsa-miR-6127, hsa-miR-6129, hsa-miR-613, hsa-miR-6131, hsa-miR-6132, hsa-miR-6133, hsa-miR-614, hsa-miR-6165, hsa-miR-617, hsa-miR-622, hsa-miR-623, hsa-miR-625-3p, hsa-miR-625-5p, hsa-miR-628-5p, hsa-miR-629-3p, hsa-miR-630, hsa-miR-631, hsa-miR-634, hsa-miR-636, hsa-miR-638, hsa-miR-642a-3p, hsa-miR-642b-3p, hsa-miR-648,
hsa-miR-6500-3p, hsa-miR-6503-5p, hsa-miR-6507-3p, hsa-miR-6507-5p, hsa-miR-6508-5p, hsa-miR-6509-5p, hsa-miR-6510-5p, hsa-miR-6511a-5p, hsa-miR-6511b-3p, hsa-miR-6511b-5p, hsa-miR-6512-5p, hsa-miR-6515-3p, hsa-miR-652-5p, hsa-miR-654-3p, hsa-miR-654-5p, hsa-miR-656-3p, hsa-miR-659-3p, hsa-miR-660-3p, hsa-miR-660-5p, hsa-miR-662, hsa-miR-663a, hsa-miR-664a-3p, hsa-miR-664b-3p, hsa-miR-665, hsa-miR-670-5p,
hsa-miR-671-5p, hsa-miR-6716-5p, hsa-miR-6717-5p, hsa-miR-6718-5p, hsa-miR-6722-3p, hsa-miR-6724-5p, hsa-miR-7-5p, hsa-miR-708-5p, hsa-miR-711, hsa-miR-718, hsa-miR-758-3p, hsa-miR-758-5p, hsa-miR-760, hsa-miR-762, hsa-miR-765, hsa-miR-766-3p, hsa-miR-767-3p, hsa-miR-769-3p, hsa-miR-769-5p, hsa-miR-770-5p, hsa-miR-874-3p, hsa-miR-877-5p, hsa-miR-885-5p, hsa-miR-887-3p, hsa-miR-888-5p,
hsa-miR-890, hsa-miR-891a-5p, hsa-miR-891b, hsa-miR-892a, hsa-miR-892b, hsa-miR-892c-5p, hsa-miR-9-3p, hsa-miR-92a-3p, hsa-miR-92b-3p, hsa-miR-93-5p, hsa-miR-933, hsa-miR-934, hsa-miR-936, hsa-miR-937-3p, hsa-miR-937-5p, hsa-miR-939-3p, hsa-miR-939-5p, hsa-miR-940, hsa-miR-95-3p, hsa-miR-96-5p, hsa-miR-98-3p, hsa-miR-98-5p, hsa-miR-99a-5p, hsa-miR-99b-3p, hsa-miR-99b-5p
